Organism: Canis lupus familiaris
Source: Gene Ontology annotations
Aspect: biological process
Evidence codes: IBA biological aspect of ancestor; IEA electronic annotation

Genes annotated directly (2):
- LOC100683619 (nucleolar protein of 40 kDa-like): involved in, IBA; IEA
- A0A8I3RTP6: involved in, IBA; IEA

Genes annotated directly: involved in, IEA (4):
- NAF1 (nuclear assembly factor 1 ribonucleoprotein)
- METTL3 (methyltransferase 3, N6-adenosine-methyltransferase complex catalytic subunit)
- METTL4 (methyltransferase 4, N6-adenosine)
- ZCCHC17 (zinc finger CCHC-type containing 17)

Further genes annotated to more specific terms (45):
THRAP3 DND1 ANGEL2 RBM24 IGF2BP3 ELAVL1 HNRNPD E2F1 TRAF5 LOC480466 ELAVL4 TENT5B RBM47 TRDMT1 DHX36 TENT5A DHX9 ZFP36 FBLL1 NOCT TENT5C CSDE1 SYNCRIP ADARB2 PRRC2A
IGF2BP1 QKI DAZL EIF4ENIF1 LARP1B AXIN2 DKC1 BOLL LARP1 TRAF2 VIP GDNF IKBKE MYD88 TENT5D MEIOC TRAF3IP2 NRDE2 RNH1 METTL14

GO term: RNA stabilization
Prevention of degradation of RNA molecules.
Identifier: GO:0043489
Parent terms: is a regulation of RNA stability; is a negative regulation of RNA catabolic process
Child terms with annotated genes: tRNA stabilization (2); mRNA stabilization (41); telomerase RNA stabilization (3)
